KCNQ1OT1
Homo sapiens, miEAA, NPInter precursor

microRNAs (14):
hsa-mir-29c, hsa-mir-107, hsa-mir-150, hsa-mir-122, hsa-mir-320a, hsa-mir-448, hsa-mir-137, hsa-mir-196a-2, hsa-mir-421, hsa-mir-98, hsa-mir-6838, hsa-mir-6807, hsa-mir-411, hsa-mir-24-1
